Gene set: GOBP_NEGATIVE_REGULATION_OF_ACUTE_INFLAMMATORY_RESPONSE_TO_ANTIGENIC_STIMULUS
Species: Homo sapiens
Database: MSigDB 2026.2.Hs, GO biological process
Description: negative regulation of acute inflammatory response to antigenic stimulus
Exact source: GO:0002865

Members (5):
- NPY (neuropeptide Y)
- MIR302E (microRNA 302e)
- SELENOS (selenoprotein S)
- FCGR2B (Fc gamma receptor IIb)
- NPY5R (neuropeptide Y receptor Y5)
